Organism: Homo sapiens
Source: miEAA, miRTarBase mature

microRNAs (11):
- hsa-miR-3944-5p
- hsa-miR-134-5p
- hsa-miR-5047
- hsa-miR-4660
- hsa-miR-487a-3p
- hsa-miR-487b-3p
- hsa-miR-4704-5p
- hsa-miR-655-3p
- hsa-miR-3912-5p
- hsa-miR-1301-3p
- hsa-miR-5690

microRNA set: MAGI2
